Organism: Candidozyma auris
Source: Gene Ontology annotations
Aspect: molecular function
Evidence codes: IEA electronic annotation

Genes annotated directly (1):
- CJI97_003782: enables, IEA

GO term: glycine-tRNA ligase activity
Catalysis of the reaction: ATP + glycine + tRNA(Gly) = AMP + diphosphate + glycyl-tRNA(Gly).
Identifier: GO:0004820
Synonyms: glycyl-tRNA synthetase activity
Parent terms: is a aminoacyl-tRNA ligase activity
